# EBSELEN

Organism: Homo sapiens
Source: Probes & Drugs

Targets (85):
- ABHD5 (abhydrolase domain containing 5, lysophosphatidic acid acyltransferase): biochemical pActivity 5.96
- KDM5B (lysine demethylase 5B): biochemical pActivity 5.3
- TCDB: biochemical pActivity 7.96
- CYP2C19 (cytochrome P450 family 2 subfamily C member 19): biochemical pActivity 6.35
- NPSR1 (neuropeptide S receptor 1): biochemical pActivity 5.0
- NOX1 (NADPH oxidase 1): cellular pActivity 6.3
- YTHDF1 (YTH N6-methyladenosine RNA binding protein F1): biochemical pActivity 5.44
- CYP2C9 (cytochrome P450 family 2 subfamily C member 9): biochemical pActivity 6.55
- HDAC9 (histone deacetylase 9): biochemical pActivity 5.43
- MTOR (mechanistic target of rapamycin kinase): cellular pActivity 4.7
- NOX5 (NADPH oxidase 5): cellular pActivity 6.16
- G6PD (glucose-6-phosphate dehydrogenase): biochemical pActivity 4.88
- PMM2 (phosphomannomutase 2): biochemical pActivity 6.17
- ALDOA (aldolase, fructose-bisphosphate A): biochemical pActivity 4.65
- ALB (albumin): binding agent
- MEN1 (menin 1): biochemical pActivity 4.55
- FFP: biochemical pActivity 5.82
- REP: biochemical pActivity 6.17; cellular pActivity 6.17
- PLIN1 (perilipin 1): biochemical pActivity 5.47
- NFKB1 (nuclear factor kappa B subunit 1): biochemical pActivity 4.9
- UREB: biochemical pActivity 5.42
- ACHE (acetylcholinesterase (Yt blood group)): biochemical pActivity 5.21
- MPI (mannose phosphate isomerase): biochemical pActivity 6.72
- MURA: biochemical pActivity 7.0
- GLA (galactosidase alpha): biochemical pActivity 4.5
- LMNA (lamin A/C): biochemical pActivity 8.7
- TIMM23 (translocase of inner mitochondrial membrane 23): biochemical pActivity 6.06
- CASP1 (caspase 1): biochemical pActivity 5.39
- EHMT2 (euchromatic histone lysine methyltransferase 2): biochemical pActivity 6.4
- CYBB (cytochrome b-245 beta chain): cellular pActivity 6.41
- KDM4E (lysine demethylase 4E): biochemical pActivity 5.9
- YTHDC1 (YTH N6-methyladenosine RNA binding protein C1): biochemical pActivity 5.8
- THPO (thrombopoietin): biochemical pActivity 5.5
- IDE (insulin degrading enzyme): cellular pActivity 7.62
- HIF1A (hypoxia inducible factor 1 subunit alpha): biochemical pActivity 4.8
- CYP2D6 (cytochrome P450 family 2 subfamily D member 6 (gene/pseudogene)): biochemical pActivity 5.5
- POLB (DNA polymerase beta): biochemical pActivity 5.5
- HSD17B10 (hydroxysteroid 17-beta dehydrogenase 10): biochemical pActivity 5.6
- FBXO3 (F-box protein 3): biochemical pActivity 4.7
- FTL (ferritin light chain): biochemical pActivity 4.9
- LEF: biochemical pActivity 7.1
- GAG: biochemical pActivity 7.33
- HTT (huntingtin): biochemical pActivity 4.45
- RORC (RAR related orphan receptor C): biochemical pActivity 4.97
- TGR: biochemical pActivity 4.35
- ATG4B (autophagy related 4B cysteine peptidase): biochemical pActivity 6.74
- TIMM10 (translocase of inner mitochondrial membrane 10): biochemical pActivity 5.62
- ALOX15 (arachidonate 15-lipoxygenase): biochemical pActivity 6.8
- CYP3A4 (cytochrome P450 family 3 subfamily A member 4): biochemical pActivity 5.0
- KDM4A (lysine demethylase 4A): inhibitor
- QSOX1 (quiescin sulfhydryl oxidase 1): biochemical pActivity 5.27; cellular pActivity 5.27
- MAPT (microtubule associated protein tau): biochemical pActivity 5.45
- GALE (UDP-galactose-4-epimerase): biochemical pActivity 7.85
- TRXB: biochemical pActivity 5.87
- AMPC: biochemical pActivity 4.05
- LDTB: biochemical pActivity 6.44
- ALDH1A1 (aldehyde dehydrogenase 1 family member A1): biochemical pActivity 6.65
- METAP2 (methionyl aminopeptidase 2): biochemical pActivity 5.61
- SKA: biochemical pActivity 5.82
- EHMT1 (euchromatic histone lysine methyltransferase 1): biochemical pActivity 6.14
- GMNN (geminin DNA replication inhibitor): biochemical pActivity 4.75
- ALOX12 (arachidonate 12-lipoxygenase, 12S type): biochemical pActivity 5.55
- IDO1 (indoleamine 2,3-dioxygenase 1): biochemical pActivity 7.03
- PKM (pyruvate kinase M1/2): biochemical pActivity 5.22
- HDAC2 (histone deacetylase 2): biochemical pActivity 7.1
- BCHE (butyrylcholinesterase): biochemical pActivity 5.34
- BBOX1 (gamma-butyrobetaine hydroxylase 1): biochemical pActivity 6.12
- HDAC6 (histone deacetylase 6): biochemical pActivity 5.16
- PLIN5 (perilipin 5): biochemical pActivity 5.96
- UREA: biochemical pActivity 5.42
- MIF (macrophage migration inhibitory factor): biochemical pActivity 5.93
- PMP22 (peripheral myelin protein 22): biochemical pActivity 4.47
- BLANDM-1: biochemical pActivity 6.42
- PTGS1 (prostaglandin-endoperoxide synthase 1): biochemical pActivity 5.68
- FBA1: covalent; biochemical pActivity 7.32
- RGS12 (regulator of G protein signaling 12): biochemical pActivity 4.9
- HPGD (15-hydroxyprostaglandin dehydrogenase): biochemical pActivity 6.2
- NCF1 (neutrophil cytosolic factor 1): cellular pActivity 4.56
- GNAI1 (G protein subunit alpha i1): biochemical pActivity 4.9
- HDAC5 (histone deacetylase 5): biochemical pActivity 5.47
- PHKA2 (phosphorylase kinase regulatory subunit alpha 2): biochemical pActivity 4.89
- TP53 (tumor protein p53): biochemical pActivity 5.1
- KMT2A (lysine methyltransferase 2A): biochemical pActivity 4.55
- EPHX2 (epoxide hydrolase 2): inhibitor; biochemical pActivity 6.45
- PHOSPHO1 (phosphoethanolamine/phosphocholine phosphatase 1): biochemical pActivity 6.96
